# holoprosencephaly 5

Organism: Homo sapiens
Source: GenCC gene-disease validity submissions

Genes (1):
- ZIC2 (Zic family zinc finger 2): definitive (autosomal dominant, Ambry Genetics); strong (autosomal dominant, Genomics England PanelApp); strong (autosomal dominant, Labcorp Genetics (formerly Invitae)) PMID:10677508 PMID:17274816; definitive (autosomal dominant, G2P) PMID:9771712 PMID:11479728; 1 more

Identifier: MONDO:0012322
